# SMAD3 21741376 ChIP-Seq EPCs Human

Organism: Homo sapiens
Source: Enrichr library ChEA 2022
Set type: target genes near binding peaks of a transcription factor in ChIP experiments
Resource: https://maayanlab.cloud/chea3/

Genes (1272):
ABCA1 ABCA12 ABCA8 ABCD2 ABCD3 ABHD2 ABRA ACADS ACAP2 ACBD6 ACP2 ADAM28 ADAMTSL1 ADAR ADCK1 ADCY2 ADCY5 ADM ADNP ADRA2C AFAP1 AGBL1 AGBL2 AGL AGTPBP1
AIFM2 AJAP1 AKT3 ALDH18A1 ALDH1A2 ALDH1B1 ALG8 ALK ALOX5AP AMBP AMMECR1L ANAPC1 ANGPT1 ANGPT2 ANGPTL4 ANKDD1A ANKRD1 ANKRD29 ANKRD36B ANP32E ANPEP ANXA10 AP1S3 AP2A1 APC
API5 APOA4 APOB APOBEC4 APOC2 APOH ARAP2 ARFGEF2 ARG1 ARHGAP11B ARHGAP18 ARHGAP26 ARID1B ARL4A ARL6IP6 ARPC3 ARPP21 ARRDC3 ASAH2 ASAP3 ASB2 ASCL1 ASCL4 ASPA ASPM
ASS1 ASTN2 ASXL3 ATF3 ATF6 ATIC ATL2 ATOH8 ATP13A5 ATP1B3 ATP2B4 ATP6V0D2 ATP6V1G3 ATP8B2 AUTS2 AVEN AWAT2 B3GNT2 BACH2 BAG4 BANP BASP1 BAZ1B BBOX1 BBS10
BCAR3 BEND3 BEND4 BHLHE40 BMI1 BMP2 BMP7 BNIP3 BRIP1 BRMS1L BTAF1 BTBD1 BTBD3 BTRC BUD13 C1D C2CD4D C8B CA12 CA5A CABLES1 CACHD1 CACNA1D CACNG2 CACNG4
CADM1 CALCR CAMK1G CAPN14 CAPZA2 CAPZA3 CASP6 CASQ2 CASS4 CBLB CBLN2 CBR4 CBX5 CCDC150 CCDC34 CCDC38 CCDC88C CCK CCL2 CCM2 CCNA1 CCNG1 CCNL1 CCT6B CD1B
CD1D CD83 CD93 CDC14C CDC42EP3 CDC45 CDC50B CDC5L CDH11 CDH13 CDH19 CDH4 CDH6 CDK15 CDK17 CDK19 CDKAL1 CDKN1B CDKN3 CDON CDR2L CDRT15 CDRT4 CDYL CDYL2
CELF4 CEP63 CEP70 CER1 CHADL CHD1 CHD6 CHI3L1 CHIT1 CHRM3 CHRNB3 CHST11 CHST3 CHST9 CHURC1 CITED2 CLDN14 CLDN17 CLEC16A CLEC2L CLEC4C CLINT1 CLIP4 CLNK CLRN3
CMIP CMKLR1 CMPK2 CMTM2 CNNM1 CNOT12 CNR1 CNTLN CNTN3 CNTNAP5 COG2 COL15A1 COL21A1 COL22A1 COL23A1 COL27A1 COL3A1 COL5A2 COL6A3 COMMD1 COMMD3 COX7C CPEB4 CPO CPSF6
CPZ CR1 CR2 CREB1 CREBL2 CRIM1 CRIPTO CRYAA CRYBB3 CRYZ CSF3R CSNK1E CST2 CST7 CTLA4 CTNNB1 CTSE CUBN CUEDC1 CUX1 CWC22 CWC27 CXCR5 CYB5R5 CYP26A1
DACH1 DACT1 DAOA DAPL1 DCC DCK DCN DCTN6 DDHD1 DDIT4L DDR1 DDX18 DDX54 DECR2 DEFB115 DEGS2 DEPDC1 DEXI DGKB DGKH DIAPH3 DIRAS3 DIS3L2 DISP1 DKK1
DLC1 DLG1 DLG2 DLGAP2 DLX1 DMBX1 DNAH10 DNAH5 DNAH9 DNAJB4 DNAJC15 DOCK3 DOK5 DPCD DPYS DPYSL2 DRC11 DRD2 DRD5 DRGX DSC3 DSCAM DST DTNA DTWD2
DUSP5 DUT DYNC2H1 DYRK3 E2F3 E2F6 ECSCR ECT2 EDN1 EDNRA EED EFNA5 EGFLAM EHF EID3 EIF2B3 EIF3I EIF4A2 ELMO1 EMILIN2 EML1 EMP1 ENC1 EOMES EPHA4
EPHA7 EPHB1 EPHB3 EPM2A ERG ERICH1 ERRFI1 ESM1 ESR2 ETS1 ETV5 ETV6 ETV7 EXOC1 EXOC4 EXOC6 EXT1 EYS FABP2 FAM114A2 FAM135B FAM153B FAM167A FAM171A1 FAM184A
FAM199X FAM20A FANCL FAR1 FARP1 FAT3 FBN2 FBXL17 FBXO28 FBXO7 FBXW4 FDX1 FERMT1 FGD4 FGF1 FGF10 FGF13 FGF20 FGF8 FGFR2 FGGY FHAD1 FHIT FIBIN FIP1L1
FLI1 FLNB FLRT1 FLRT2 FNBP1L FNDC3B FOXA1 FOXC1 FOXF1 FOXI2 FOXI3 FOXP2 FOXQ1 FREM2 FRMD3 FRMPD2 FRY FSCB FSHR FST FSTL5 FUBP1 FZD1 FZD10 FZD8
GAB2 GABBR2 GABRA2 GAD2 GADL1 GALC GALNT10 GALNT12 GALNT14 GALNT2 GALNT7 GALNTL6 GAS7 GATA3 GATA4 GBA3 GCA GCKR GFM1 GFRA1 GGTLC2 GJB5 GLI3 GLIPR2 GLS
GMPPB GOLGA7 GOLGA7B GOT1 GOT2 GPAM GPATCH8 GPC5 GPC6 GPR101 GPR19 GPR4 GPR6 GPR65 GPR88 GPRC5D GPX3 GRB14 GRIA1 GRIA3 GRID2 GRIK3 GRIN1 GRIN2A GRIN2B
GRM3 GRPEL1 GRPR GRTP1 GSDMC GTSF1L GUCY1A2 GYPB GYPC GZMB HAAO HABP4 HACE1 HAND1 HAPLN1 HAS2 HAS3 HAUS1 HDAC9 HDDC2 HEATR3 HELB HELLS HERC4 HEXB
HGD HHAT HLA-C HLF HLX HMG20A HMGB2 HMMR HNF4G HPS1 HRH4 HS3ST1 HS3ST2 HS3ST3A1 HS3ST4 HS3ST5 HS6ST1 HS6ST3 HSD17B4 HSPA12A HSPH1 HTT ICOS IER3IP1 IFNE
IFT80 IGF1 IGFBP3 IGFBP7 IGSF10 IGSF11 IGSF21 IKBKE IL12B IL19 IL22RA2 IL33R IL6 IL6R IMPG1 INO80C INSC IPMK IPO5 IQCE IQCF6 IQCH IQGAP1 IRS2 IRX2
ISM1 ISX ITGA9 ITGB1 ITGB6 ITPKB ITPR3 JAG1 JAKMIP1 JAZF1 JPH1 JUN KALRN KBTBD8 KCMF1 KCNH1 KCNH7 KCNIP2 KCNJ15 KCNJ16 KCNJ2 KCNJ6 KCNK12 KCNK9 KCNMA1
KCNMB2 KCNN2 KCNQ5 KCNT1 KCNT2 KCNV2 KCTD12 KCTD18 KCTD3 KDM4C KHDRBS2 KHDRBS3 KIAA1328 KIAA1755 KIF16B KIF25 KIF26B KIF2B KIRREL3 KLF5 KLF6 KLHL4 KLHL8 KLRC1 KNCN
KPNB1 KPRP KRAS KRT24 KRT25 KRT37 KRT77 KSR2 L3MBTL4 LAMB1 LARP1 LASP1 LCORL LCT LDLRAD2 LDLRAD3 LEPROTL1 LGI1 LGMN LHFPL1 LHFPL2 LHX5 LHX8 LIFR LIG4
LMO7 LMX1A LNX2 LRFN2 LRIG1 LRIG2 LRP1B LRRC3 LRRC41 LRRC4B LRRC4C LRRC66 LRRC8C LRRN1 LRRTM1 LRRTM4 LRTM1 LSM3 LTV1 LY75 LYPLAL1 LYRM2 LYZL1 LYZL2 LZTS1
MAB21L2 MACC1 MAF MAFB MAGI1 MAML2 MAML3 MAN1A1 MANEA MAP2K5 MAP2K6 MAP3K7 MAP3K9 MAP4K4 MAP7 MAPK10 MAPK9 MAPKAP1 MATN1 MBIP MBL2 MBNL2 MBNL3 MCF2L MCM6
MDFI MDGA2 ME3 MEGF10 MEIS1 MEOX1 METAP1 METTL2A MFAP3 MFGE8 MFN2 MFSD2A MGMT MICAL2 MID1IP1 MITF MKI67 MKLN1 MLF1 MLLT10 MME MMP19 MMP2 MN1 MND1
MON1B MPND MREG MRPS25 MRPS30 MSI2 MSR1 MSX2 MTIF3 MTNR1B MTOR MTX2 MUC16 MXI1 MXRA5 MYCT1 MYO10 MYO15A MYO16 MYO3A MYO3B MYOCD MYOF MYRIP MYSM1
N4BP2L2 NAA25 NAMPT NARS2 NAT10 NAV1 NBAS NBEA NCAM1 NCEH1 NCKAP1 NCOA5 NCS1 NDFIP1 NDRG3 NDUFA10 NDUFS5 NEBL NEIL2 NELL1 NELL2 NEO1 NEU2 NF1 NFRKB
NGF NINJ2 NLGN1 NLRC5 NLRP5 NMUR2 NOBOX NONO NOS1 NOSTRIN NPHS2 NPVF NQO1 NR2F2 NR3C1 NR4A2 NRG1 NRG3 NRIP1 NRP2 NRSN1 NRXN1 NRXN3 NTF3 NTM
NTN1 NUDT18 NUF2 NUMB NUP35 NXN NXPH4 NXT1 OAZ2 OLAH OLFM4 OLFML1 OLIG2 OMG OPA3 OPN5 OPRK1 OR10K1 OR13D1 OR1L3 OR4E2 OR52W1 OTX2 OVCH1 OVOL2
P2RY14 PAIP2 PAPPA2 PAWR PAX1 PAX2 PAX6 PAX7 PBOV1 PCDH1 PCDH10 PCDH17 PCDH19 PCDH20 PCDH7 PCDH9 PCF11 PCSK2 PDCD6IP PDE10A PDE4B PDE9A PDHA2 PDHB PDIA6
PDLIM1 PDYN PDZD2 PDZRN3 PDZRN4 PELI2 PEMT PERP PEX5 PFDN4 PFN2 PGAP1 PGBD1 PGBD5 PGM1 PGS1 PHACTR2 PHLPP1 PHTF2 PI4K2B PICALM PIK3R1 PIK3R5 PILRA PIRT
PITX2 PKDCC PKHD1 PKP1 PLAGL1 PLAGL2 PLCB1 PLCB4 PLCE1 PLCG2 PLCL1 PLCXD3 PLCZ1 PLEKHA2 PLEKHA7 PLEKHM2 PLEKHO2 PLK2 PLN PLXNA1 PLXNA4 PNMA1 POLR2I POM121L12 POSTN
POT1 POTED POTEH POU3F2 POU5F1B PPARGC1A PPIAL4C PPM1H PPP1R12B PPP1R3B PPP3CB PRDM1 PRDM14 PRELID2 PRICKLE2 PRIMA1 PRKAA2 PRKCE PRKCQ PRKD1 PRL PRLR PRSS1 PSG7 PSMA3
PSMD6 PTBP2 PTGER2 PTPN5 PTPRC PTPRD PTPRM PTPRO PTPRT PTPRU PUS10 PYDC2 PYHIN1 R3HDM2 RAB2A RAB32 RAB38 RAB3C RAB3IP RAB6A RAB7A RAB9B RABGEF1 RAD51C RAF1
RAI14 RALGAPA1 RAPGEF1 RARB RASAL1 RASGEF1B RASSF10 RASSF6 RBM19 RBM20 RBM26 RBM39 RBP2 RC3H1 RCBTB2 REEP3 REPS2 RERE RETNLB REV1 RFC3 RFX7 RGMA RGMB RGPD3
RGPD5 RGS16 RGS18 RGS4 RGS6 RGS7 RHOBTB3 RIC3 RIC8B RIMBP3B RIMBP3C RIMS4 RIT2 RNF144A RNF17 RNF19A RNF214 RNF7 RNFT1 RNLS ROCK1 RORA RORB RP1 RPA1
RPA4 RPH3A RPL22L1 RPRM RRBP1 RREB1 RSL24D1 RSRC1 RTN4RL1 RUNX1T1 RWDD3 RXFP1 RXRG RYBP SACM1L SALL1 SAMD12 SAMHD1 SASH1 SATB1 SCAND1 SCGB1D1 SCGB1D2 SCLT1 SDCCAG8
SDK1 SEC31A SECISBP2L SEL1L SEMA3D SEMA3E SEMA5A SERBP1 SERINC5 SERP1 SESTD1 SETBP1 SETD3 SEZ6L SFPQ SGCG SGMS2 SH2D4A SH3BGRL3 SH3BP5 SH3PXD2A SHB SHCBP1 SHD SHISA2
SHQ1 SIPA1L2 SIX3 SLAIN1 SLAMF7 SLC10A1 SLC10A6 SLC10A7 SLC16A7 SLC1A1 SLC1A7 SLC22A16 SLC24A2 SLC25A37 SLC28A3 SLC29A3 SLC2A2 SLC30A10 SLC35B3 SLC35F3 SLC35H1 SLC36A2 SLC39A11 SLC40A1 SLC44A3
SLC46A3 SLC4A3 SLC6A15 SLC7A1 SLC9A4 SLCO3A1 SLCO4C1 SLIT3 SLITRK1 SLITRK3 SLITRK5 SLITRK6 SMAD2 SMAD6 SMAD7 SMARCA1 SMARCE1 SMC5 SMO SMYD2 SNCA SNTG1 SNX18 SNX19 SNX9
SOHLH1 SORCS1 SORCS3 SORD SOX11 SOX17 SOX4 SOX9 SPAG16 SPATA18 SPATA9 SPDEF SPOCK1 SPOCK3 SPRED1 SPRED2 SPRR4 SPRY2 SPRY4 SPTB SPTY2D1 SRA1 SRD5A1 SRGAP2 SRGAP3
SRL SRPK2 SRRM4 ST3GAL1 ST3GAL3 ST3GAL4 ST3GAL5 ST8SIA1 ST8SIA4 ST8SIA5 STAM2 STARD4 STARD5 STAT1 STC1 STIM2 STK38 STK38L STOML3 STT3B STX2 STX8 STXBP4 STXBP5L SULF2
SYCE1L SYK SYN3 SYNE1 SYNGR4 SYNPO SYT13 SYT14 SYT2 SYT4 TAF4B TANC2 TAS2R1 TBC1D5 TBC1D8B TBX3 TCEAL4 TCERG1L TCF4 TCF7L2 TEKT3 TEX9 TFAP2C TFDP3 TFEC
TFPI TGFBR2 THAP9 THRAP3 THSD7A THSD7B TIAM1 TIMM10 TLE1 TLE4 TLN2 TM2D1 TM4SF1 TMEM132B TMEM132C TMEM144 TMEM170B TMEM182 TMEM208 TMEM217 TMEM61 TMEM63B TMEM64 TMEM65 TMEM92
TMOD1 TMTC1 TMTC3 TMX3 TNFAIP8 TNFRSF19 TNFRSF21 TNFRSF9 TNNI1 TNP1 TNRC6C TNS3 TOX TOX2 TP53BP2 TP53I11 TPP2 TRAPPC2 TRAPPC9 TRIB1 TRIM13 TRIM32 TRIM42 TRIM71 TRIM73
TRIML1 TRIP4 TRPA1 TRPM1 TRPV4 TSEN15 TSEN2 TSHR TSN TSSK1B TTC12 TTLL4 TTLL5 TTLL7 TXNL1 TXNRD1 TYRP1 TYW1 UBL3 UBR3 UCN3 UGGT1 ULK4 UMPS UNC5C
UNC5CL UNC5D UNK USH2A USP46 UTF1 UTP6 UXS1 VAC14 VAMP3 VEGFA VLDLR VPS13D VPS26B VRK1 VWA5B1 WDR11 WDR44 WDR7 WFDC13 WHAMM WIF1 WNT5B WSB1 WSCD1
WWC1 WWOX XPNPEP1 XPO1 XPR1 YAP1 YTHDC2 YWHAZ ZAP70 ZBTB10 ZBTB17 ZBTB44 ZBTB7B ZBTB7C ZBTB8A ZFP36L1 ZFPM2 ZHX2 ZIC3 ZMAT3 ZNF182 ZNF217 ZNF281 ZNF324 ZNF423
ZNF462 ZNF486 ZNF510 ZNF518B ZNF532 ZNF573 ZNF577 ZNF608 ZNF609 ZNF610 ZNF618 ZNF622 ZNF629 ZNF652 ZNF703 ZNF717 ZNF8 ZNF90 ZNRF1 ZP1 ZP4 ZPLD1

Study: PMID:21741376
